# Xeroderma pigmentosum, group G

Organism: Homo sapiens
Source: DisGeNET, all sources
Class: Disease or Syndrome

Score 0.3 or more (1):
- ERCC5 (ERCC excision repair 5, endonuclease)

Score 0.1 to 0.3 (1):
BIVM-ERCC5

Score below 0.1, mostly text-mined (18):
ERCC1, ERCC4, FEN1, BRCA1, CCNH, ERCC2, ERCC3, GTF2H1, GTF2H2, GTF2H3, GTF2H4, POLH, RRM1, NR1H2, XPA, XRCC1, ARID2, GTF2H5

UMLS: C0268141
